Set: CORL23 LUNG TenPx29
Species: Homo sapiens
Database: Enrichr library CCLE Proteomics 2020
Set type: proteins with high abundance in a cell line or tissue by mass spectrometry
Resource: https://portals.broadinstitute.org/ccle

Genes (725):
AATF, ABCB7, ABHD10, ABHD4, ABHD5, ABT1, ACAD11, ACAD9, ACE2, ACP6, ACTL8, ACVR1B, ADCY7, ADGRG6, AFDN, AK2, AKAP12, AKAP6, ALG10, ALG2, AMMECR1, ANGEL1, ANKLE2, ANO1, ANO2,
ANP32A, ANP32B, ANXA9, APBB2, APOBEC3A, APOBEC3B, ARMCX2, ASB1, ASB9, ASPH, ASPHD1, ATP1A2, ATRX, ATXN3, B3GNT7, BACH1, BAHCC1, BBC3, BCAS2, BCCIP, BCL9L, BCS1L, BICDL2, BLZF1, BMS1,
BNC1, BOD1, BOP1, BRIX1, BRMS1L, BYSL, C16orf86, C17orf75, C19orf25, C1D, C1orf35, CACTIN, CALB2, CARNMT1, CASTOR1, CBARP, CBR4, CCDC59, CCDC85B, CCDC9B, CCNE1, CCNK, CCNT1, CD22, CD274,
CD4, CD59, CD9, CDA, CDC50B, CDCP1, CDK12, CDKN2A, CDKN2B, CEP162, CFDP1, CGN, CHCHD4, CHCHD5, CHCHD6, CHD2, CIB1, CLCN6, CLMN, CMSS1, CMTM7, CNBP, CNTNAP2, COA4, COA7,
COQ3, COQ5, COQ7, COQ9, COXFA4L2, COXFA4L3, CPLANE1, CRACDL, CRACR2B, CRCP, CRYBG1, CSNK2B, CST6, CSTF1, CSTF2, CSTF2T, CSTF3, CT45A1, CTSC, CWF19L2, CX3CL1, CYP7B1, DACH2, DCAF1, DCAF13,
DDX10, DDX46, DDX47, DDX51, DDX52, DESI2, DFFB, DHODH, DHRS2, DHRS4L1, DIDO1, DKC1, DLG3, DMAC2L, DNAJC17, DNAJC19, DNTTIP2, DOCK6, DPY30, DTD1, EAF1, EBNA1BP2, ECSIT, EIF6, ELL,
EMC10, EMC7, EMC8, EMG1, ENDOG, EPHB6, ERAP2, ERCC1, ERCC2, ERCC3, ERRFI1, ESF1, ESRP2, ETFRF1, ETV5, EXOSC10, EXOSC3, EXOSC4, EXOSC5, EXOSC6, EXOSC7, EXOSC8, EXOSC9, F8, FAHD2B,
FBL, FBLL1, FBRS, FBXO2, FDFT1, FKBP11, FLNB, FMR1, FOSB, FOSL1, FOXD2, FRMPD1, FUBP3, FUNDC1, FYCO1, FYTTD1, GAGE3, GAL3ST1, GALNT6, GAR1, GBP6, GFER, GIPC1, GNL3, GNPTG,
GOLGA5, GOLGA8H, GORASP1, GPATCH4, GPATCH8, GPKOW, GPT2, GRPEL1, GTF2E1, GTF2E2, GTF2F1, GTF2H1, GTF2H2, GTF2H3, GTF2H4, GYPA, HBZ, HCCS, HDDC3, HDHD5, HEATR1, HELZ2, HEXIM1, HINT3, HMCES,
HMGA1, HMGA2, HMOX2, HNRNPH2, HPDL, HPS6, HRAS, HS6ST2, HSD17B10, HSD17B8, HSPBAP1, HTRA2, HVCN1, ICE1, IDS, IFT56, IGDCC4, IGFBP6, IL32, IL37, IMP3, IMP4, INIP, INO80, INO80B,
INO80D, INO80E, INTS12, INTS14, INTS6, IP6K2, IQSEC2, IRF9, ITIH5, ITPRIPL2, JUNB, KCNB1, KCNK6, KCTD14, KDF1, KDM6B, KIAA1671, KLF4, KLHL29, KLK6, KLRG2, KNOP1, KRAS, KRT8, KRTCAP3,
LAMA2, LAMB3, LAMC2, LARP4, LAS1L, LAYN, LCK, LDAH, LDHD, LENG8, LENG9, LETMD1, LGMN, LHPP, LIPG, LMLN, LPCAT4, LRATD2, LRCH4, LRG1, LSG1, LSM2, LTA4H, LTBP3, LTBR,
LYAR, LZTS3, MACC1, MAEL, MAF1, MAGEA1, MAGEA8, MAGI1, MAIP1, MARF1, MARVELD2, MAT1A, MAX, MBNL2, MBTD1, MEAK7, MECR, MED13L, MED21, MED28, MED30, MED6, MED7, MED8, MED9,
MEP1A, METAP1D, METTL1, METTL16, MGA, MGME1, MIPOL1, MIX23, MLF1, MLF2, MMAB, MMGT1, MMP11, MMP13, MNAT1, MORF4L2, MPHOSPH10, MPHOSPH6, MPIG6B, MPZL2, MRE11, MREG, MRFAP1, MRPL1, MRPL11,
MRPL13, MRPL23, MRPL38, MRPL41, MRPL46, MRPL53, MSMO1, MT-ND2, MT1L, MTX3, MUC16, MUS81, MYBBP1A, MYC, MYCN, MYO5B, MYZAP, NAA38, NABP2, NACC1, NAF1, NAT10, NBEAL1, NBN, NCOR2,
NDUFAB1, NDUFAF1, NDUFAF2, NDUFAF3, NDUFAF4, NDUFAF7, NECTIN4, NELFA, NELFB, NELFCD, NEMP2, NEU3, NEURL4, NFE2L1, NFRKB, NFXL1, NFYC, NGDN, NHERF2, NHP2, NKAP, NKAPD1, NKRF, NLRX1, NOC4L,
NOL10, NOL11, NOL12, NOL6, NOL7, NOL8, NOL9, NOP10, NOP14, NOP16, NOP56, NOP58, NOS1, NOS3, NPM1, NPM3, NPRL2, NSDHL, NSUN2, NSUN5, NT5E, NTRK2, NTRK3, NUBPL, NUDT15,
OCIAD2, OCLN, OLAH, ORAI1, ORMDL1, OSER1, PABIR2, PAEP, PALS1, PAPOLG, PAQR7, PATJ, PCGF3, PCK2, PDHX, PDIA5, PELP1, PEX11G, PEX14, PGRMC1, PHF6, PHF8, PHLDB2, PHLDB3, PLAT,
PLAU, PLGRKT, PLSCR1, PNPLA2, PODXL, PODXL2, POLB, POLD4, POLG, POLG2, POLR1E, POLR1G, POLR2H, POLR3A, POLR3B, POLR3D, POLR3E, POLR3G, POLR3H, POLR3K, POP7, POU2F2, PPA2, PPL, PPP1R10,
PPP1R3A, PPP4R2, PPP4R3A, PPTC7, PRKCH, PRMT2IP, PRMT6, PROC, PRSS2, PRSS21, PRSS3, PRSS57, PTGES2, PTPMT1, PTPN22, PUS1, PWWP2B, PYGO2, PYURF, QPCT, RAB11FIP3, RAB7A, RANBP17, RANBP6, RASA1,
RBBP6, RBL1, RBM19, RBM26, RCC1, RCCD1, RCL1, RCN3, REM1, REXO4, RFT1, RIOX2, RNF149, RNF5, ROMO1, RPP14, RPP21, RPP30, RPP38, RPP40, RPRD1B, RPS19BP1, RPUSD2, RRP1, RRP1B,
RRP7A, RTF1, RTRAF, RUNX1, SACK1E, SAV1, SCAF8, SCGN, SDE2, SDR39U1, SEC61B, SELENOM, SELENOS, SEMA3E, SEMA4A, SENP3, SERPINA1, SERPINA2, SERPINA3, SERPING1, SET, SETD5, SETD7, SF3B5, SFR1,
SFXN4, SHANK1, SHANK2, SHKBP1, SIGIRR, SIGMAR1, SIKE1, SIRT3, SIX4, SLC22A17, SLC25A22, SLC30A7, SLC35G2, SLC37A1, SLC38A1, SLC41A3, SLC43A1, SLC49A4, SLC5A1, SLC6A8, SLMAP, SLX9, SMIM13, SMIM19, SMIM20,
SMURF2, SNAPC5, SNRPD2, SNRPF, SNU13, SNX29, SOAT1, SORBS1, SOX9, SP140L, SPG21, SPPL2A, SPPL3, SPRR1B, SPRR2D, SQOR, SRPRB, SRPX2, SSR1, STX6, SUGP1, SUMO1, SUN1, SUPV3L1, SUSD6,
SYNE3, SYNJ2BP, SYT11, SYTL4, TAF5L, TAGLN3, TASOR2, TCOF1, TEAD2, TEAD4, TENT4B, TEX10, TFAP4, TGIF2, THBD, THYN1, TIGAR, TIMCC, TIMM10, TIMM10B, TIMM13, TIMM22, TIMM29, TIMM44, TIMM8A,
TIMM9, TINF2, TLE1, TMC5, TMCC1, TMED1, TMED5, TMEM126B, TMEM186, TMEM208, TMEM238, TMEM33, TMUB1, TOMM20, TOMM22, TOMM40, TOMM7, TOMM70, TOP1, TOPBP1, TOR1AIP2, TOR4A, TOX2, TPRA1, TRIB3,
TRIM23, TRIM27, TRIM35, TRIM8, TRMT10C, TRMT2B, TRMT5, TRMT6, TRMT61A, TRPM6, TRPM7, TSEN54, TSFM, TSPAN6, TSPAN9, TSPYL1, TSPYL2, TTC31, TUFM, TULP4, TWNK, TXNRD2, UBTD1, ULBP2, UQCC2,
UQCC4, URB2, USE1, USP27X, USP43, UTP14A, UTP15, UTP18, UTP25, UTP4, UTP6, VAPB, VCY, VMA22, VPS13B, VRK1, WDR18, WDR25, WDR43, WDR46, WDR74, WDR75, WDR83, WDR87, WFDC2,
WNK4, WRAP53, WRNIP1, XBP1, XIRP2, XRCC1, XRN2, YEATS2, ZBED5, ZBTB33, ZBTB7A, ZBTB9, ZCCHC9, ZFR, ZFTA, ZNF148, ZNF185, ZNF280C, ZNF282, ZNF536, ZNF562, ZNF611, ZNF770, ZNF839, ZNRF1
